# lamin filament

Organism: Gallus gallus
Source: Gene Ontology annotations
Aspect: cellular component
Evidence codes: IEA electronic annotation

Any of a group of intermediate-filament proteins that form the fibrous matrix on the inner surface of the nuclear envelope. They are classified as lamins A, B and C.

Genes annotated directly (2):
- LMNB1 (lamin B1): located in, IEA
- EIF6 (eukaryotic translation initiation factor 6): located in, IEA

Identifier: GO:0005638
Synonyms: type V intermediate filament
Parent terms: is a intermediate filament; part of nuclear lamina
